Organism: Homo sapiens
Source: MSigDB 2026.2.Hs, GO biological process

Members (104):
ABL1, ACTG1, ALMS1, AMOT, APOA1, ARAP1, ARHGAP28, ARHGAP6, ARHGEF10, ARHGEF10L, ARHGEF15, ARHGEF18, ARRB1, ASAP3, BAG4, CARMIL1, CCDC88A, CCN2, CD47, CDC42, CGNL1, CLASP1, CLASP2, CUL3, DLC1,
DNM2, EPHA1, EVL, F11R, FAM171A1, FERMT2, FHDC1, FHOD1, FHOD3, GPR65, INPP5K, ITGB1BP1, ITGB5, KCTD13, LIMCH1, LIMK1, LPAR1, LUZP1, MIR138-1, MIR149, MIR20A, MIR21, MYL9, MYOC, NF2,
NRP1, OAZ3, PAK1, PAK2, PDLIM1, PFN1, PFN2, PFN3, PHACTR1, PHLDB2, PIK3R1, PPFIA1, PPM1E, PPM1F, PTGER4, PXN, RAC1, RAPGEF3, RGCC, RHOA, RHOC, RHPN1, RHPN2, RHPN2P1, ROCK1,
ROCK2, S100A10, S1PR1, SDC4, SERPINF2, SFRP1, SH3PXD2B, SLC9A1, SMAD3, SORBS1, SORBS3, SRC, SYNPO, SYNPO2L, TAC1, TACR1, TACSTD2, TESK1, TGFB3, TGFBR1, TJP1, TMEFF2, TNFAIP1, TPM1, TSC1,
WAS, WASF2, WNT4, ZYX

Set: GOBP_STRESS_FIBER_ASSEMBLY
stress fiber assembly
Exact source: GO:0043149
